Organism: Homo sapiens
Source: miEAA, miRTarBase mature

microRNAs (83):
- hsa-let-7a-5p
- hsa-let-7b-5p
- hsa-let-7c-5p
- hsa-let-7d-5p
- hsa-let-7e-5p
- hsa-let-7f-5p
- hsa-let-7g-5p
- hsa-let-7i-5p
- hsa-miR-10a-5p
- hsa-miR-10b-5p
- hsa-miR-1225-3p
- hsa-miR-1233-3p
- hsa-miR-1270
- hsa-miR-1277-3p
- hsa-miR-1277-5p
- hsa-miR-1285-3p
- hsa-miR-16-5p
- hsa-miR-1827
- hsa-miR-185-5p
- hsa-miR-190a-3p
- hsa-miR-196a-3p
- hsa-miR-197-5p
- hsa-miR-3123
- hsa-miR-3124-3p
- hsa-miR-3132
- hsa-miR-3185
- hsa-miR-3187-5p
- hsa-miR-3202
- hsa-miR-3606-5p
- hsa-miR-3667-3p
- hsa-miR-3672
- hsa-miR-3924
- hsa-miR-3927-3p
- hsa-miR-3976
- hsa-miR-4271
- hsa-miR-4306
- hsa-miR-4433a-3p
- hsa-miR-4434
- hsa-miR-4458
- hsa-miR-4500
- hsa-miR-4516
- hsa-miR-4531
- hsa-miR-4644
- hsa-miR-4649-3p
- hsa-miR-4650-3p
- hsa-miR-4722-5p
- hsa-miR-4725-3p
- hsa-miR-4747-5p
- hsa-miR-4768-3p
- hsa-miR-4786-5p
- hsa-miR-5011-5p
- hsa-miR-5189-5p
- hsa-miR-5192
- hsa-miR-5196-5p
- hsa-miR-5197-3p
- hsa-miR-5703
- hsa-miR-612
- hsa-miR-620
- hsa-miR-661
- hsa-miR-665
- hsa-miR-670-3p
- hsa-miR-6732-3p
- hsa-miR-6734-3p
- hsa-miR-6755-5p
- hsa-miR-6780b-5p
- hsa-miR-6784-3p
- hsa-miR-6807-5p
- hsa-miR-6808-5p
- hsa-miR-6831-5p
- hsa-miR-6840-3p
- hsa-miR-6849-3p
- hsa-miR-6860
- hsa-miR-6862-3p
- hsa-miR-6864-3p
- hsa-miR-6868-3p
- hsa-miR-6893-5p
- hsa-miR-6894-5p
- hsa-miR-6895-5p
- hsa-miR-769-5p
- hsa-miR-92a-3p
- hsa-miR-939-3p
- hsa-miR-940
- hsa-miR-98-5p

microRNA set: AHCYL2
